demethylation
Gallus gallus, Gene Ontology annotations

The process of removing one or more methyl groups from a molecule.

Identifier: GO:0070988
Parent terms: is a metabolic process
Child terms with annotated genes: oxidative demethylation (3)
Aspect: biological process
Evidence codes: IEA electronic annotation; ISS sequence or structural similarity

Genes annotated directly (4):
- KDM3A (lysine demethylase 3A): involved in, IEA
- KDM3B (lysine demethylase 3B): involved in, IEA
- MMACHC (methylmalonic aciduria (cobalamin deficiency) cblC type, with homocystinuria): involved in, IEA; ISS
- ALKBH4 (alkB homolog 4, lysine demethylase): involved in, IEA

Further genes annotated to more specific terms (3):
- ALKBH1 (alkB homolog 1, histone H2A dioxygenase)
- JMJD6 (arginine demethylase and lysine hydroxylase)
- CYP3A5 (cytochrome P450 family 3 subfamily A member 5)
